Compound: WAY-634724
Species: Homo sapiens
Database: Probes & Drugs

Targets (4):
- AMPC: biochemical pActivity 5.3
- GBA1 (glucosylceramidase beta 1): biochemical pActivity 6.04
- HPGD (15-hydroxyprostaglandin dehydrogenase): biochemical pActivity 4.5
- RORC (RAR related orphan receptor C): biochemical pActivity 5.25
